Organism: Mus musculus
Source: Gene Ontology annotations
Aspect: biological process
Evidence codes: ISO sequence orthology

Genes annotated directly (1):
- Slc2a10 (solute carrier family 2 (facilitated glucose transporter), member 10): acts upstream of or within, ISO

GO term: negative regulation of proteoglycan biosynthetic process
Any process that stops, prevents or reduces the frequency, rate or extent of the chemical reactions and pathways resulting in the formation of proteoglycans, any glycoprotein in which the carbohydrate units are glycosaminoglycans.
Identifier: GO:1902729
Synonyms: down regulation of proteoglycan anabolism; down regulation of proteoglycan biosynthesis; down regulation of proteoglycan biosynthetic process; down regulation of proteoglycan formation; down regulation of proteoglycan synthesis; down-regulation of proteoglycan anabolism
Parent terms: is a negative regulation of glycoprotein biosynthetic process
Regulates: negatively regulates proteoglycan biosynthetic process
